microRNA set: positive regulation of long-term synaptic depression (GO:1900454)
Species: Homo sapiens
Database: miEAA, GO Annotations indirect mature

microRNAs (98):
- hsa-miR-8485
- hsa-miR-7-2-3p
- hsa-miR-6832-3p
- hsa-miR-4653-5p
- hsa-miR-106a-5p
- hsa-miR-6505-5p
- hsa-miR-3941
- hsa-miR-301b-5p
- hsa-miR-4473
- hsa-miR-384
- hsa-miR-5702
- hsa-miR-6776-3p
- hsa-miR-570-3p
- hsa-miR-4639-5p
- hsa-miR-1305
- hsa-miR-3685
- hsa-miR-329-3p
- hsa-miR-20b-5p
- hsa-miR-6867-5p
- hsa-miR-4789-5p
- hsa-miR-5695
- hsa-miR-548t-3p
- hsa-miR-3920
- hsa-miR-6871-5p
- hsa-miR-6818-5p
- hsa-miR-335-3p
- hsa-miR-1250-3p
- hsa-miR-106b-5p
- hsa-miR-1277-5p
- hsa-miR-377-3p
- hsa-miR-603
- hsa-miR-129-2-3p
- hsa-miR-301b-3p
- hsa-miR-146a-3p
- hsa-miR-574-5p
- hsa-miR-153-5p
- hsa-miR-548ap-3p
- hsa-miR-519d-3p
- hsa-miR-130a-3p
- hsa-let-7i-3p
- hsa-miR-4696
- hsa-miR-4789-3p
- hsa-miR-130b-3p
- hsa-miR-301a-5p
- hsa-miR-29a-5p
- hsa-miR-4295
- hsa-miR-147a
- hsa-miR-301a-3p
- hsa-miR-3153
- hsa-miR-519a-3p
- hsa-miR-3666
- hsa-miR-514b-3p
- hsa-miR-210-3p
- hsa-miR-552-5p
- hsa-miR-10b-3p
- hsa-miR-7850-5p
- hsa-miR-20a-5p
- hsa-miR-514a-3p
- hsa-miR-1252-3p
- hsa-miR-302c-3p
- hsa-miR-7975
- hsa-miR-190a-3p
- hsa-miR-520f-3p
- hsa-miR-519c-3p
- hsa-miR-3609
- hsa-miR-4668-5p
- hsa-miR-3921
- hsa-miR-3117-5p
- hsa-miR-138-1-3p
- hsa-miR-6739-5p
- hsa-miR-7-1-3p
- hsa-miR-548ah-5p
- hsa-let-7a-2-3p
- hsa-miR-548c-3p
- hsa-miR-582-5p
- hsa-miR-3145-5p
- hsa-miR-3662
- hsa-miR-5589-3p
- hsa-miR-5571-3p
- hsa-miR-937-5p
- hsa-miR-3613-3p
- hsa-miR-5011-5p
- hsa-miR-5580-3p
- hsa-miR-17-5p
- hsa-miR-6733-5p
- hsa-miR-512-3p
- hsa-miR-448
- hsa-miR-454-3p
- hsa-miR-519b-3p
- hsa-miR-548aa
- hsa-let-7g-3p
- hsa-miR-4796-3p
- hsa-miR-93-5p
- hsa-miR-3924
- hsa-miR-3191-5p
- hsa-miR-362-3p
- hsa-miR-526b-3p
- hsa-miR-129-1-3p
